# positive regulation of double-strand break repair

Organism: Danio rerio
Source: Gene Ontology annotations
Aspect: biological process
Evidence codes: IEA electronic annotation; ISS sequence or structural similarity

Any process that activates or increases the frequency, rate or extent of double-strand break repair.

Genes annotated directly (3):
- slf1 (SMC5/6 complex localization factor 1): involved in, IEA
- spire1a (spire-type actin nucleation factor 1a): involved in, ISS
- spire2 (spire-type actin nucleation factor 2): involved in, ISS

Further genes annotated to more specific terms (9):
actr2a, kmt5b, actr2b, hdgfl2, rnf8, pias4a, skp2, wdr48b, mrnip

Identifier: GO:2000781
Parent terms: is a positive regulation of DNA repair; is a regulation of double-strand break repair
Regulates: positively regulates double-strand break repair
Child terms with annotated genes: positive regulation of double-strand break repair via homologous recombination (8); positive regulation of double-strand break repair via nonhomologous end joining (1)
